AAC1 (Saccharomyces cerevisiae): relations recorded in curated interaction databases

AAC1 interacts with ARD1 (IntAct/BioGRID) [PMID 1600941, 11805826, 14517307, 16429126, 16554755, 17541948]; ATG12 (IntAct/BioGRID) [PMID 11805837]; CCR4 (BioGRID) [PMID 29158339]; CCT2 (IntAct) [PMID 19536198]; CCT8 (IntAct) [PMID 19536198]; COX4 (BioGRID) [PMID 23864706]; ENO1 (IntAct) [PMID 16429126]; HAS1 (IntAct/BioGRID) [PMID 16554755]; IMD3 (IntAct) [PMID 16429126]; LSM1 (IntAct/BioGRID) [PMID 10900456]; MDH1 (IntAct) [PMID 14517307]; NAB2 (BioGRID) [PMID 19840948]; NAT5 (IntAct/BioGRID) [PMID 14517307, 16554755]; NOP56 (IntAct/BioGRID) [PMID 16554755]; RPL27A (IntAct) [PMID 16429126]; RPN2 (BioGRID) [PMID 12504901]; RPS17A (IntAct) [PMID 16429126]; RPS3 (IntAct) [PMID 16429126]; SEN1 (IntAct) [PMID 18342605]; SKP1 (BioGRID) [PMID 16432255]; SML1 (IntAct/BioGRID) [PMID 11805837]; SSA1 (IntAct) [PMID 19536198]; SSA2 (IntAct) [PMID 16429126].
AAC1 is in a complex with ARD1 (IntAct) [PMID 11274203, 12890471, 14681455, 18615858]; NAT5 (IntAct) [PMID 11274203, 12890471, 14681455, 18615858].